microRNA set: positive regulation of stem cell differentiation (GO:2000738)
Species: Homo sapiens
Database: miEAA, GO Annotations indirect mature

microRNAs (85):
hsa-miR-145-5p hsa-miR-4698 hsa-miR-454-5p hsa-miR-637 hsa-miR-484 hsa-miR-1296-5p hsa-miR-4729 hsa-miR-577 hsa-miR-548j-3p hsa-miR-30c-5p hsa-miR-376a-2-5p hsa-miR-5003-3p hsa-miR-3668 hsa-miR-8485 hsa-miR-1299 hsa-miR-140-3p hsa-miR-20a-5p hsa-miR-3935 hsa-miR-548am-3p hsa-miR-26b-5p hsa-miR-135b-5p hsa-miR-875-3p hsa-miR-3620-3p hsa-miR-548aj-3p hsa-miR-423-5p
hsa-miR-3662 hsa-let-7e-5p hsa-miR-7161-3p hsa-miR-607 hsa-miR-6128 hsa-miR-27a-3p hsa-let-7c-5p hsa-miR-362-3p hsa-miR-2681-5p hsa-miR-10b-5p hsa-miR-3168 hsa-miR-155-5p hsa-miR-125b-1-3p hsa-miR-218-5p hsa-miR-128-3p hsa-miR-548x-3p hsa-miR-513a-5p hsa-miR-1245b-5p hsa-miR-34a-5p hsa-miR-3161 hsa-miR-10a-5p hsa-miR-5582-3p hsa-miR-6883-3p hsa-miR-1-3p hsa-miR-3646
hsa-miR-613 hsa-miR-603 hsa-miR-3613-3p hsa-miR-3941 hsa-miR-7-5p hsa-miR-1252-3p hsa-miR-627-3p hsa-miR-6773-3p hsa-miR-548ah-3p hsa-miR-1322 hsa-miR-205-5p hsa-miR-375-3p hsa-miR-5585-3p hsa-miR-6879-3p hsa-miR-329-3p hsa-miR-206 hsa-miR-27b-3p hsa-let-7a-5p hsa-miR-148a-5p hsa-miR-3142 hsa-miR-548as-3p hsa-miR-548aq-3p hsa-miR-23a-3p hsa-miR-335-5p hsa-miR-8063
hsa-miR-124-3p hsa-miR-1295b-3p hsa-miR-7852-3p hsa-miR-320a-3p hsa-miR-8084 hsa-miR-6868-3p hsa-miR-548ae-3p hsa-miR-4282 hsa-miR-31-5p hsa-miR-339-5p
